Organism: Homo sapiens
Source: Enrichr library DisGeNET
Set type: genes associated with a disease
Resource: https://www.disgenet.org

Genes (19):
- ABCC9 (ATP binding cassette subfamily C member 9)
- ANGPT1 (angiopoietin 1)
- CCL2 (C-C motif chemokine ligand 2)
- CCR5 (C-C motif chemokine receptor 5)
- CD40LG (CD40 ligand)
- EDN1 (endothelin 1)
- EPO (erythropoietin)
- EPOR (erythropoietin receptor)
- FGF2 (fibroblast growth factor 2)
- FGF4 (fibroblast growth factor 4)
- HGF (hepatocyte growth factor)
- KCNJ8 (potassium inwardly rectifying channel subfamily J member 8)
- LOX (lysyl oxidase)
- MMP9 (matrix metallopeptidase 9)
- NUDT6 (nudix hydrolase 6)
- SCN5A (sodium voltage-gated channel alpha subunit 5)
- TM7SF2 (transmembrane 7 superfamily member 2)
- TYMP (thymidine phosphorylase)
- VEGFA (vascular endothelial growth factor A)

Gene list: Chronic myocardial ischemia
